Organism: Homo sapiens
Source: DGIdb

Targets (9):
- MAP3K14 (mitogen-activated protein kinase kinase kinase 14): inhibitor; GuideToPharmacology
- PAK4 (p21 (RAC1) activated kinase 4): inhibitor; GuideToPharmacology
- PAK5 (p21 (RAC1) activated kinase 5): inhibitor; GuideToPharmacology
- PAK6 (p21 (RAC1) activated kinase 6): inhibitor; GuideToPharmacology
- PIKFYVE (phosphoinositide kinase, FYVE-type zinc finger containing): inhibitor; GuideToPharmacology
- TAOK1 (TAO kinase 1): inhibitor; GuideToPharmacology
- TAOK2 (TAO kinase 2): inhibitor; GuideToPharmacology
- TAOK3 (TAO kinase 3): inhibitor; GuideToPharmacology
- TTBK1 (tau tubulin kinase 1): inhibitor; GuideToPharmacology

Compound: AMG28
